Organism: Homo sapiens
Source: miEAA, miRPathDB KEGG mature

microRNAs (9):
- hsa-miR-130a-3p
- hsa-miR-3666
- hsa-miR-454-3p
- hsa-miR-6851-3p
- hsa-miR-4744
- hsa-miR-301b-3p
- hsa-miR-301a-3p
- hsa-miR-4295
- hsa-miR-1-3p

microRNA set: Collecting duct acid secretion
